# GO0045901 positive regulation of translational elongation

Organism: Homo sapiens
Source: miEAA, miRWalk GO mature

microRNAs (14):
hsa-miR-106b-5p hsa-miR-30a-5p hsa-miR-181b-5p hsa-miR-296-3p hsa-miR-25-3p hsa-miR-182-5p hsa-miR-320a-3p hsa-miR-324-5p hsa-miR-769-5p hsa-miR-423-3p hsa-miR-100-5p hsa-miR-99a-5p hsa-miR-877-5p hsa-miR-7-5p
